# Cleft Soft Palate

Organism: Homo sapiens
Source: DisGeNET, all sources
Class: Congenital Abnormality

Score 0.3 or more (2):
UBB, GRHL3

Score 0.1 to 0.3 (7):
TGFBR2, SATB2, PLOD2, SNRPB, TCOF1, SLC25A19, DDX59

Score below 0.1, mostly text-mined (4):
- CALML3 (calmodulin like 3)
- CSRP3 (cysteine and glycine rich protein 3)
- COTL1 (coactosin like F-actin binding protein 1)
- DNAJC5 (DnaJ heat shock protein family (Hsp40) member C5)

UMLS: C0432098
